Organism: Homo sapiens
Source: Harmonizome
Sets of proteins targeted by drugs by data aggregation

PD-1 LIGAND INHIBITOR: NCOA3
ESTERIFIED ESTROGENS: ESR1
COMPOUND 46 [PMID: 25268943]: NPFFR2, NPFFR1
HALOFANTRINE: SNAP91, KCNH2
RWJ-67657: MAPK11, PTGER2, MAPK14
LYMPHOTOXIN-Α: TNFRSF19, TNFRSF14, TNFRSF1A, TNFRSF1B
[3H]N/OFQ: OPRL1
ALOE VERA GEL: UGT1A9
DOXEPIN: HRH1
  A dibenzooxepine that is 6,11-dihydrodibenzo[b,e]oxepine substituted by a 3-(dimethylamino)propylidene group at position 11. It is used as an antidepressant drug. (Chemical Entities of Biological Interest Ontology, CHEBI_4710)
Α-CONOTOXIN IMI: CHRNA7
SIGNAL TRANSDUCTION INHIBITOR: MAPK3, IL6, MAPK8, IL2
CD19CAR-CD3ZETA-4-1BB-EXPRESSING ALLOGENEIC T-LYMPHOCYTE CELLS: CD19
IVABRADINE HYDROCHLORIDE: HCN4
GALANIN(9-29) (RAT/MOUSE): GALR2
TRIDIHEXETHYL CHLORIDE: CHRM3, CHRM1
ANTI-CD123 CAR T CELLS PREPARATION: IL3RA
BMS-986202: LPAR1, TYK2
P05: KCNN3, KCNN2
INSULIN GLARGINE: INSR
JNJ-49095397: MAP3K20
METHOHEXITAL: GABRA1
  A barbiturate, the structure of which is that of barbituric acid substituted at N-1 by a methyl group and at C-5 by allyl and 1-methylpent-2-ynyl groups. (Chemical Entities of Biological Interest Ontology, CHEBI_102216)
CHIR-124: CHEK1, TP53
[3H]N-METHYL-AZ10419369: HTR1B
INSL5 AMIDE (HUMAN): RXFP4
H-C[DCYS-PHE-LAGL(NΒME,BENZOYL)-DTRP-LYS-THR-PHE-CYS]-OH: SSTR4
COMPOUND 31 [PMID: 23374866]: MAP3K14
NOMIFENSINE: SLC6A3, SLC6A2, EHMT2
BMS-852927: NR1H2, NR1H3
TYLVALOSIN TARTRATE: MRPL36, RPSA
ONO-8539: PTGER1

Collection: DGIdb Drug Targets 2026
